Disease: Cerebellar ataxic gait
Species: Homo sapiens
Database: DisGeNET, curated associations
UMLS: C0231695
Class: Finding

Associated genes (4):
- L1CAM (L1 cell adhesion molecule): score 0.30; CTD; 1 papers
- SOD1 (superoxide dismutase 1): score 0.30; CTD; 1 papers
- MSL3 (MSL complex subunit 3): score 0.30; CTD; 1 papers
- TTC19 (tetratricopeptide repeat domain 19): score 0.30; CTD; 1 papers
